Compound: GSK2334006
Species: Homo sapiens
Database: Probes & Drugs

Targets (6):
- PIK3C3 (phosphatidylinositol 3-kinase catalytic subunit type 3): inhibitor; biochemical pActivity 7.21
- PIK3CG (phosphatidylinositol-4,5-bisphosphate 3-kinase catalytic subunit gamma): biochemical pActivity 5.8
- PIK3CA (phosphatidylinositol-4,5-bisphosphate 3-kinase catalytic subunit alpha): biochemical pActivity 6.1
- PIK3CB (phosphatidylinositol-4,5-bisphosphate 3-kinase catalytic subunit beta): biochemical pActivity 8.7
- PIK3CD (phosphatidylinositol-4,5-bisphosphate 3-kinase catalytic subunit delta): biochemical pActivity 7.8
- ATM (ATM serine/threonine kinase): inhibitor; biochemical pActivity 6.55
